NONHSAG041494
Homo sapiens, miEAA, NPInter mature

microRNAs (7):
- hsa-miR-135b-5p
- hsa-miR-218-1-3p
- hsa-miR-221-3p
- hsa-miR-299-3p
- hsa-miR-379-3p
- hsa-miR-382-5p
- hsa-miR-433-3p
